# Nucleotide biosynthesis

Organism: Homo sapiens
Source: Harmonizome dataset Reactome Pathways 2024
Set type: pathway
Association: protein-pathway associations from curated pathways
Measurement: association by literature curation

Genes (14):
ADSL ADSS1 ADSS2 ATIC CAD DHODH GART GMPS IMPDH1 IMPDH2 PAICS PFAS PPAT UMPS

Link: https://reactome.org/PathwayBrowser/#/R-HSA-8956320
